Organism: Homo sapiens
Source: Harmonizome dataset CTD Gene-Chemical Interactions
Set type: chemical
Association: gene-chemical associations by manual literature curation
Measurement: association by literature curation

Genes (14):
AQP1 AQP11 AQP3 AQP4 AQP7 AQP8 AQP9 CFTR EDN1 HMOX1 HPGDS SLC12A1 SOD2 TAC1

Set: Water
An inorganic hydroxy compound that has formula H2O. (Chemical Entities of Biological Interest Ontology, CHEBI_15377)
Link: http://ctdbase.org/detail.go?type=chem&acc=D014867
